Transcription factor: ZNF550 (zinc finger protein 550)
Species: Homo sapiens
Database: ChEA3 tissue library, endocrine glands
Content: genes co-expressed with the factor in samples of this tissue

Co-expressed genes (300):
ANKFN1, RP11-451G4.2, BMS1P7, TPTE2P1, DDIT4L, CR848007.2, MMP12, TUBA3C, CDR1, RP11-574K11.31, HAPSTR1, AC009120.3, PRIM2, C16orf82, CTD-2547E10.6, RP11-794P6.2, PPP1R2, ADAM7, PPP1R2B, CXorf51B, RNY4P13, RP11-113D6.10, RP5-937E21.8, DDN, MRPL35P3,
BP-2171C21.2, ENPP7P4, ANKRD62P1, NBPF5P, MRLN, HSFY2, RP11-382B18.5, LDC1P, CCDC179, SLC25A24P1, RPSAP41, RP11-84A14.6, RP11-322N21.2, ZNF705EP, BMS1P21, RP11-402G3.3, ACOT6, CALML3, RP1-172N19.1, RP11-303G3.6, RP11-23J9.6, BMS1P3, AC096579.13, RP11-403I13.4, TP53TG3,
DEFB109D, CD99P1, DEFB109A, AC098826.5, UGT2B17, XXBAC-BPG32J3.20, H3-4, CH17-472G23.1, RP11-249L12.1, DEFB109B, RP11-343C2.7, XX-FW81066F1.2, TRBV27, DCAF8L2, SAA2-SAA4, CDIPTOSP, FAM236A, PFN1P4, OR2C3, RP11-402G3.5, CAPN3, CATSPERZ, RP11-495P10.10, RP11-369J21.13, RNASE11,
PPP1R2P1, TEX21P, MGAM2, CYP4F25P, ZNF705A, RP3-465N24.5, RP5-905H7.10, ZBTB32, RP11-213G2.1, CTD-2313N18.7, SYNM, HCG27, KIZ, RP11-96L14.8, MCHR2, CTD-2285G11.1, TDH, TSSK1B, RP11-73B2.6, GS1-259H13.13, PARP4P3, ENPP7P1, ENPP7P3, MBL1P, GLUD1P2,
PFN1P6, RP11-55J15.2, RP11-15B24.3, SCAMP1, TRGV2, ZNF761, PPP1R2P2, BMS1P4, RP11-368M16.7, RP11-23J9.7, RP11-262H14.11, TRPC5OS, AC092835.2, TEX12, RP11-553K23.2, GUCY2C, PGBD4P3, TUBA3D, CLDN34, RPS21P4, SPINK7, PRB3, ADAM5, IDI2, ZNF322,
SEC22B, OR10R2, IFNG, OFD1P6Y, RP11-104H15.12, MIPEPP3, RP11-508N22.9, RNF2P1, GREP1, ZNF518A, RP11-903H12.5, AC005779.2, RP11-204M4.2, AC010547.9, MT1X, ULK4P2, IFITM4P, PARGP1, TRGV4, LY6L, PRSS51, ATG9B, RP11-206L10.8, OR6E1P, RP11-645C24.4,
RP11-236F9.2, RPL23AP1, RP11-141C7.2, PFN1P3, RP11-322E11.6, RP11-146B14.1, ATXN3L, ALX3, ULK4P1, CFAP99, RP11-266K4.1, RP11-141C7.5, RP11-551L14.8, RP11-504P24.3, KCNJ10, OR10R3P, ANTXRL, RPSAP65, TRGV3, AC007875.2, AC090958.5, SMURF2P1, RP11-1223D19.2, RP11-403F21.4, PDZK1P1,
ANTXRLP1, H3P4, RP11-574E24.3, CLEC12B, ADAD2, RP11-123K3.4, RP11-746M1.2, ALG1L2, CASP8AP2, AL450992.6, KIAA0040, PDXDC2P, RP11-77K12.5, MICE, RP11-295P9.13, LA16C-306E5.2, COCH, KLRA1P, NBPF4, MED28P7, RPL23AP87, KCNN3, IL21, DNAJB8, IGHE,
GRIP2, SPEM1, RPL23AP51, PLA2G15, REP15, ZCCHC18, RP11-131M6.1, RBBP4P2, RBMY1A1, VPS11, PRM2, CTD-2666L21.1, RP11-119D9.4, ANKRD18DP, CST13P, RP11-611O2.3, R3HDM2, BP-2189O9.2, RP11-407P15.1, RP11-506K19.1, RP11-702H23.2, AC131097.4, ZNF512, CEP164P1, ACSM5P1,
ATE1OSP, TMEM202, CCDC180, TTC4P1, CTD-2134P3.2, RP11-248C1.3, FXYD6-FXYD2, LMAN1L, RP11-419C5.2, DEFB131A, LILRA3, NKAPP1, CMTM2, STAC3, RP11-392E22.5, AC007272.3, ADIPOQ, STRIP1, RP11-27I1.4, OR14A2, MEI4, RP11-403P17.5, GFOD3P, HMGB1P35, CXorf49,
CXorf49B, RP11-885B4.2, DPYS, RNASE4, RP11-157L3.6, RP11-15H20.8, AP005242.1, H2BC1, AC213203.1, CADM3, TMED11P, RP11-403I13.9, GS1-600G8.4, XXBAC-BPG181B23.6, CCPG1, RP11-50E11.2, NFATC3, DES, PLGLB2, RNASE2, FRG2KP, RP13-33H18.1, POLDIP2, PCBP2, ADGRG3,
MRPL36, AC090774.2, STARD5, SUGT1P3, AC023908.1, RP11-100G15.10, MT1DP, FTCDNL1, RP11-408E5.4, TPTE, AC027682.1, C1QTNF9, ST7, MAL2, ZP3RP, PDPK2P, SORD2P, ANOS2P, SLC30A5, RP11-15B24.5, OR7E12P, OR7E101P, PFN1P8, RP4-777O23.3, SSPN
